Organism: Homo sapiens
Source: Enrichr library Jensen TISSUES
Set type: genes or proteins expressed in a tissue or cell type
Resource: http://tissues.jensenlab.org/

Genes (11):
- ASCC3 (activating signal cointegrator 1 complex subunit 3)
- AXIN2 (axin 2)
- CTDP1 (CTD phosphatase 1)
- DDX47 (DEAD-box helicase 47)
- H1-8 (H1.8 linker histone)
- HACL1 (2-hydroxyacyl-CoA lyase 1)
- HMX3 (H6 family homeobox 3)
- MRM2 (mitochondrial rRNA methyltransferase 2)
- NR1D1 (nuclear receptor subfamily 1 group D member 1)
- RNASE13 (ribonuclease A family member 13 (inactive))
- SF1 (splicing factor 1)

Gene set: Leaf_primordium
